microRNA set: PM20D2
Species: Homo sapiens
Database: miEAA, NPInter mature

microRNAs (12):
hsa-miR-1324, hsa-miR-181a-3p, hsa-miR-205-3p, hsa-miR-21-3p, hsa-miR-2355-5p, hsa-miR-3136-5p, hsa-miR-373-3p, hsa-miR-4282, hsa-miR-548x-3p, hsa-miR-568, hsa-miR-616-3p, hsa-miR-670-3p
